# E2F6

Organism: Homo sapiens
Source: Enrichr library Transcription Factor PPIs
Set type: proteins that physically interact with the named protein or belong to its complex

Genes (29):
APP, ARAF, BMI1, CBX3, E2F1, EED, EPC1, EZH1, EZH2, HDAC3, HDAC8, KDM5C, L3MBTL2, PCGF2, PCGF6, PHC3, REEP5, RING1, RNF2, RYBP, SIN3B, SMARCAD1, TFDP1, TFDP2, UBC,
WDR5, YAF2, ZMYND11, ZMYND8
